# Nervous System Diseases

Organism: Homo sapiens
Source: Harmonizome dataset HuGE Navigator Gene-Phenotype Associations
Set type: phenotype
Association: gene-phenotype associations by automated GWAS curation
Measurement: genetic association by text-mining

Genes (55):
HTT DBH PRNP TRIM32 NKAIN1 TRPV1 GBA1 DRD2 GSTP1 CYP1A1 ASTN2 OPRM1 IL6 AHR GABRG1 MACROD2 MECP2 DCLK2 GLUD2 ABCA1 CST3 IL1RN F2 IL4R IL1A
ABCB1 TPMT APOE GSTM1 SERINC2 AGXT BCL2 F5 ACKR1 CPLX2 GBE1 SORCS3 CNTN5 MTHFR ZNF804A SLC6A2 GSTT1 PTPRN2 SORCS1 IL1B ANKK1 ATM PRND SOX10 TNF
ZBBX MBL2 HADHA GLUD1 BDNF
